Organism: Mus musculus
Source: Rat Genome Database disease ontology annotations
Evidence codes: IEP expression pattern; IMP mutant phenotype; ISO sequence orthology

Genes annotated directly (12):
- Adm (adrenomedullin): ISO PMID:11331218
- Btc (betacellulin, epidermal growth factor family member): ISO PMID:10724350
- Cd40 (CD40 antigen): IMP PMID:17982058
- Cux1 (cut-like homeobox 1): disease progression, IEP PMID:25248790 | exacerbates, ISO PMID:25248790
- Cxcl12 (C-X-C motif chemokine ligand 12): ISO PMID:19013212
- Ins2 (insulin II): ISO PMID:2565624; ISO PMID:8175958
- Men1 (multiple endocrine neoplasia 1): IMP PMID:19208834; IMP PMID:20138042; ISO from CTD PMID:17961653 | disease progression, IMP PMID:12941803
- Ncam1 (neural cell adhesion molecule 1): ISO PMID:8972754
- Rps15 (ribosomal protein S15): ISO PMID:3019805
- Slc2a2 (solute carrier family 2 (facilitated glucose transporter), member 2): ISO PMID:12114701; ISO PMID:8421107
- Tgfa (transforming growth factor alpha): ISO PMID:8712689
- Tgfb1 (transforming growth factor, beta 1): ISO PMID:18058603

Disease: insulinoma
A pancreatic cystadenoma that is characterized by the overproduction of insulin.
Identifier: DOID:3892
Synonyms: beta-cell adenoma; beta-cell adenomas; beta-cell tumor; insulinomas; insulinoma tumor suppressor gene locus; insulin-producing tumor of islet cells
Parent terms: is a pancreatic cystadenoma; is a Islet Cell Adenoma
